microRNA set: Miscellaneous substrates
Species: Homo sapiens
Database: miEAA, miRPathDB Reactome mature

microRNAs (14):
- hsa-miR-1270
- hsa-miR-1293
- hsa-miR-3127-5p
- hsa-miR-363-5p
- hsa-miR-4483
- hsa-miR-4690-5p
- hsa-miR-4781-3p
- hsa-miR-506-5p
- hsa-miR-620
- hsa-miR-6745
- hsa-miR-6748-5p
- hsa-miR-6756-5p
- hsa-miR-6757-5p
- hsa-miR-6766-5p
